Organism: Homo sapiens
Source: Harmonizome dataset GO Molecular Function Annotations 2025
Set type: molecular function
Association: gene-molecular function associations from curated gene annotations
Measurement: association by literature curation

Genes (13):
- STX7 (syntaxin 7)
- CLCN2 (chloride voltage-gated channel 2)
- ANO9 (anoctamin 9)
- VTI1B (vesicle transport through interaction with t-SNAREs 1B)
- CHRFAM7A (CHRNA7 (exons 5-10) and FAM7A (exons A-E) fusion)
- BSND (barttin CLCNK type accessory subunit beta)
- SGK3 (serum/glucocorticoid regulated kinase family member 3)
- SGK1 (serum/glucocorticoid regulated kinase 1)
- STX1A (syntaxin 1A)
- STX8 (syntaxin 8)
- NHERF1 (NHERF family PDZ scaffold protein 1)
- CFTR (CF transmembrane conductance regulator)
- VAMP8 (vesicle associated membrane protein 8)

Set: chloride channel regulator activity
Modulates the activity of a chloride channel. (Gene Ontology, GO_0017081)
Link: http://amigo.geneontology.org/amigo/term/GO:0017081
